Relations of Homo sapiens CCR3 in MSigDB transcription factor motif sets, through Pathway Commons

CCR3 has its expression controlled by CEBPA; POU6F1; YY1; ZEB1.